GO term: histone H3K14 deacetylase activity, NAD-dependent
Species: Caenorhabditis elegans
Database: Gene Ontology annotations
Description: Catalysis of the reaction: histone H3 N6-acetyl-L-lysine (position 14) + NAD+ + H2O = histone H3 L-lysine (position 14) + 2''-O-acetyl-ADP-D-ribose + nicotinamide. This reaction transfers an acetyl group attached to a lysine residue in H3K14 to NAD, producing nicotinamide.
Identifier: GO:0032041
Synonyms: NAD-dependent histone deacetylase activity (H3-K14 specific); NAD-dependent histone H3-K14 deacetylase activity; NAD-dependent histone H3K14 deacetylase activity
Parent terms: is a histone deacetylase activity, NAD-dependent; is a histone H3K deacetylase activity
Aspect: molecular function
Evidence codes: IBA biological aspect of ancestor

Genes annotated directly (1):
- sir-2.1 (NAD-dependent protein deacetylase sir-2.1): enables, IBA
